Organism: Homo sapiens
Source: Harmonizome dataset WikiPathways Pathways 2024
Set type: pathway
Association: protein-pathway associations from curated pathways
Measurement: association by literature curation

Genes (24):
LPL, AGPAT3, DGAT1, DGAT2, GPAM, LIPC, GK, MOGAT1, LIPF, PLPP3, AGPAT4, GPD1, PLPP1, PLPP2, MOGAT3, GNPAT, AGPAT1, MOGAT2, AGPAT2, AGPS, LIPE, GK2, AGPAT5, PNPLA2

Set: Triacylglyceride synthesis
Link: https://www.wikipathways.org/pathways/WP325.html
